Disease: X-linked agammaglobulinemia
Species: Caenorhabditis elegans
Database: Alliance of Genome Resources disease annotations
Description: An agammaglobulinemia that is that has material basis in a mutation in the Bruton's tyrosine kinase (BTK) gene on the X chromosome resulting in X-linked agammaglobulinemia type 1, which is an immunodeficiency characterized by the failure to produce mature B lymphocytes, and associated with a failure of Ig heavy chain rearrangement.
Identifier: DOID:14179
Synonyms: agammaglobulinemia, Bruton tyrosine kinase; agammaglobulinemia, BTK; AGAMMAGLOBULINEMIA, X-LINKED, TYPE 1; Agammaglobulinemia, X-Linked, Type I; AGMX1; Bruton's agammaglobulinaemia
Parent terms: is a X-linked recessive disease; is a agammaglobulinemia
Child terms with annotated genes: immunodeficiency 61 (1)
Evidence codes: IEA electronic annotation

Associated genes (1):
- aap-1 (SH2 domain-containing protein): implicated via orthology, IEA based on Pik3r1 (Mmu)

Further genes annotated to more specific terms (1):
cdap-2
